Relations of Homo sapiens CPNE4 in curated interaction databases, through Pathway Commons

CPNE4 interacts with ACTB (BioGRID/HPRD) [PMID 12522145]; ANKRD49 (IntAct/BioGRID) [PMID 28514442, 33961781]; BAHCC1 (IntAct/BioGRID) [PMID 28514442, 33961781]; BCOR (HPRD) [PMID 12522145]; BICD1 (HPRD) [PMID 12522145]; CCDC22 (HPRD) [PMID 12522145]; CEP162 (HPRD) [PMID 12522145]; CPNE1 (HPRD) [PMID 12522145]; CPNE6 (IntAct/BioGRID) [PMID 28514442, 33961781]; CPNE7 (BioGRID) [PMID 33961781]; DHX30 (IntAct/BioGRID) [PMID 28514442]; EBF3 (IntAct/BioGRID) [PMID 28514442, 33961781]; FTSJ3 (IntAct/BioGRID) [PMID 28514442, 33961781]; GTF3C1 (BioGRID) [PMID 33961781]; GTF3C2 (IntAct/BioGRID) [PMID 28514442, 33961781]; GTF3C3 (BioGRID) [PMID 33961781]; H1-1 (IntAct/BioGRID) [PMID 28514442, 33961781]; JMY (BioGRID) [PMID 33961781]; MAP2K1 (HPRD) [PMID 12522145]; MCM2 (BioGRID) [PMID 25963833]; MYCBP (HPRD) [PMID 12522145]; NACC2 (BioGRID) [PMID 33961781]; NECAB1 (IntAct/BioGRID) [PMID 32296183]; NOP2 (IntAct/BioGRID) [PMID 28514442]; NSD2 (IntAct/BioGRID) [PMID 28514442, 33961781].
CPNE4 interacts with PDCD6 (HPRD) [PMID 12522145]; PHOSPHO2 (IntAct/BioGRID) [PMID 28514442]; PITPNM2 (HPRD) [PMID 12522145]; PPP5C (HPRD) [PMID 12522145]; PUM3 (IntAct/BioGRID) [PMID 28514442, 33961781]; RABEP2 (IntAct/BioGRID) [PMID 28514442, 33961781]; RALBP1 (HPRD) [PMID 12522145]; RDX (HPRD) [PMID 12522145]; RGPD5 (IntAct/BioGRID) [PMID 28514442, 33961781]; RGPD6 (IntAct/BioGRID) [PMID 28514442, 33961781]; RPL18A (IntAct/BioGRID) [PMID 28514442]; RPL26L1 (IntAct/BioGRID) [PMID 28514442, 33961781]; RPL3 (IntAct/BioGRID) [PMID 28514442]; RPS27A (IntAct/BioGRID) [PMID 28514442, 33961781]; RSL24D1 (IntAct/BioGRID) [PMID 28514442]; SKIL (HPRD) [PMID 12522145]; SPTBN1 (HPRD) [PMID 12522145]; STAU1 (IntAct/BioGRID) [PMID 28514442, 33961781]; SUPT5H (IntAct/BioGRID) [PMID 28514442]; UBE2M (BioGRID/HPRD) [PMID 12522145]; UTRN (IntAct/BioGRID) [PMID 28514442].